Organism: Homo sapiens
Source: Gene Ontology annotations
Aspect: cellular component
Evidence codes: IBA biological aspect of ancestor; IC inferred by curator; IDA direct assay; IEA electronic annotation; IMP mutant phenotype; NAS non-traceable author statement

Genes annotated directly (24):
- WDHD1 (WD repeat and HMG-box DNA binding protein 1): is active in, IBA
- BAZ1B (bromodomain adjacent to zinc finger domain 1B): colocalizes with, IDA PMID:15543136
- REV1 (REV1 DNA directed polymerase): located in, IDA (exists during response to UV) PMID:22266823; IEA
- MUS81 (MUS81 structure-specific endonuclease subunit): is active in, IMP PMID:24813886 | located in, NAS PMID:17289582; NAS PMID:18413719; IEA
- PARP1 (poly(ADP-ribose) polymerase 1): is active in, IDA PMID:33412112
- SMARCAD1 (SNF2 related chromatin remodeling ATPase with DExD box 1): located in, IDA PMID:21549307
- TONSL (tonsoku like, DNA repair protein): is active in, IDA PMID:26527279; IDA PMID:29478807; IBA | located in, IDA PMID:21055983; IDA PMID:21055984
- CARM1 (coactivator associated arginine methyltransferase 1): is active in, IDA PMID:33412112
- PCNA (proliferating cell nuclear antigen): located in, IDA PMID:15543136; IDA (existence overlaps mitotic S phase) PMID:21383955
- HLTF (helicase like transcription factor): located in, IC PMID:19948885; IDA PMID:21795603; IDA PMID:26051180
- ZMIZ2 (zinc finger MIZ-type containing 2): located in, IDA PMID:16051670
- TIMELESS (timeless circadian regulator): located in, NAS PMID:36151374
- ETAA1 (ETAA1 activator of ATR kinase): is active in, IBA | located in, IDA PMID:27723717; IDA PMID:27723720
- SMARCAL1 (SNF2 related chromatin remodeling annealing helicase 1): is active in, IBA
- TIPIN (TIMELESS interacting protein): located in, NAS PMID:36151374
- RAD51C (RAD51 paralog C): located in, IDA PMID:26354865
- EME1 (essential meiotic structure-specific endonuclease 1): located in, NAS PMID:18413719
- XRCC3 (X-ray repair cross complementing 3): located in, IDA PMID:26354865
- TREX1 (three prime repair exonuclease 1): located in, IEA
- ZRANB3 (zinc finger RANBP2-type containing 3): is active in, IBA | located in, IDA PMID:22704558; IDA PMID:22705370; IDA PMID:22759634
- MMS22L (MMS22 like, DNA repair protein): is active in, IDA PMID:27797818; IBA | located in, IDA PMID:21055983; IDA PMID:21055984
- MCM10 (minichromosome maintenance 10 replication initiation factor): is active in, IBA
- SMARCA5 (SNF2 related chromatin remodeling ATPase 5): colocalizes with, IDA PMID:15543136
- EME2 (essential meiotic structure-specific endonuclease subunit 2): is active in, IMP PMID:24813886 | located in, NAS PMID:17289582

Complexes and other annotated entities (4):
- CX3 complex: located in, IDA PMID:26354865
- MUS81-EME1 structure-specific endonuclease complex: located in, NAS PMID:18413719
- MUS81-EME2 structure-specific endonuclease complex: located in, NAS PMID:17289582
- Replication fork protection complex: located in, NAS PMID:36151374

Further genes annotated to more specific terms (20):
- BCAS2 (BCAS2 pre-mRNA processing factor)
- CDC5L (cell division cycle 5 like)
- ERCC5 (ERCC excision repair 5, endonuclease)
- HELB (DNA helicase B)
- MCM3 (minichromosome maintenance complex component 3)
- PLRG1 (pleiotropic regulator 1)
- POLA1 (DNA polymerase alpha 1, catalytic subunit)
- POLA2 (DNA polymerase alpha 2, accessory subunit)
- POLD1 (DNA polymerase delta 1, catalytic subunit)
- POLD2 (DNA polymerase delta 2, accessory subunit)
- POLD3 (DNA polymerase delta 3, accessory subunit)
- POLD4 (DNA polymerase delta 4, accessory subunit)
- PRIM1 (DNA primase subunit 1)
- PRIM2 (DNA primase subunit 2)
- PRPF19 (pre-mRNA processing factor 19)
- RPA1 (replication protein A1)
- RPA2 (replication protein A2)
- RPA3 (replication protein A3)
- RPA4 (replication protein A4)
- XPA (XPA, DNA damage recognition and repair factor)

GO term: nuclear replication fork
The Y-shaped region of a nuclear replicating DNA molecule, resulting from the separation of the DNA strands and in which the synthesis of new strands takes place. Also includes associated protein complexes.
Identifier: GO:0043596
Parent terms: is a replication fork; part of nuclear chromosome
Child terms with annotated genes: replication fork protection complex (2); nuclear replisome (22)
